alpha-glucoside transport
Aspergillus nidulans FGSC A4, Gene Ontology annotations

The directed movement of alpha-glucosides into, out of or within a cell, or between cells, by means of some agent such as a transporter or pore. Alpha-glucosides are glycosides in which the sugar group is a glucose residue, and the anomeric carbon of the bond is in an alpha configuration.

Identifier: GO:0000017
Parent terms: is a glucoside transport
Aspect: biological process
Evidence codes: IEA electronic annotation

Genes annotated directly (3):
- ANIA_07344 (uncharacterized protein): involved in, IEA
- ANIA_06834 (putative MFS sugar transporter): involved in, IEA
- ANIA_07119 (uncharacterized protein): involved in, IEA
